Curated Gene Ontology annotations of one organism
Evidence codes: ISS sequence or structural similarity

mitochondrial inner membrane (cellular component, GO:0005743)
- MT-CYB (Cytochrome b): located in, ISS

Organism: Pomatostomus temporalis
